# Mitchell syndrome

Organism: Mus musculus
Source: Alliance of Genome Resources disease annotations
Evidence codes: IEA electronic annotation

A peroxisomal disease characterized by progressive episodic demyelination, sensorimotor polyneuropathy, and hearing loss that has material basis in heterozygous mutation in the ACOX1 gene on chromosome 17q25.1.

Associated genes (2):
- Acox1 (acyl-Coenzyme A oxidase 1, palmitoyl): implicated via orthology, IEA based on ACOX1 (Hsa), Acox1 (Dme)
- Acox2 (acyl-Coenzyme A oxidase 2, branched chain): implicated via orthology, IEA based on Acox1 (Dme)

Identifier: DOID:0070516
Synonyms: MITCH
Parent terms: is a autosomal dominant disease; is a demyelinating polyneuropathy; is a Hearing Loss; is a peroxisomal disease
